Disease: lissencephaly 3
Species: Mus musculus
Database: Alliance of Genome Resources disease annotations
Description: A lissencephaly characterized by brain malformations, microcephaly, developmental delay and epilepsy that has material basis in heterozygous mutation in the TUBA1A gene on chromosome 12q13.12.
Identifier: DOID:0112232
Synonyms: LIS3; LISSENCEPHALY DUE TO TUBA1A MUTATION; LISSENCEPHALY TYPE 3; TUBA1A-ASSOCIATED TUBULINOPATHY; TUBA1A-RELATED CONDITION; TUBULINOPATHY-ASSOCIATED DYSGYRIA
Parent terms: is a lissencephaly; is a autosomal dominant disease; is a intellectual disability; is a microcephaly
Evidence codes: IEA electronic annotation

Associated genes (8):
- Tuba1b (tubulin, alpha 1B): implicated via orthology, IEA based on TUB1 (Sce)
- Tuba3a (tubulin, alpha 3A): implicated via orthology, IEA based on TUB1 (Sce)
- Tubal3 (tubulin, alpha-like 3): implicated via orthology, IEA based on TUB1 (Sce)
- Tuba8 (tubulin, alpha 8): implicated via orthology, IEA based on TUB1 (Sce)
- Tuba1a (tubulin, alpha 1A): implicated via orthology, IEA based on TUB1 (Sce), TUBA1A (Hsa)
- Tuba3b (tubulin, alpha 3B): implicated via orthology, IEA based on TUB1 (Sce)
- Tuba1c (tubulin, alpha 1C): implicated via orthology, IEA based on TUB1 (Sce)
- Tuba4a (tubulin, alpha 4A): implicated via orthology, IEA based on TUB1 (Sce)
